# PMC6021240-oncotarget-09-27605-s009.xlsx-Sheet1-STAT5A STAT5A

Organism: Homo sapiens
Source: Enrichr library Rummagene transcription factors
Set type: gene sets mined from supplementary tables of open-access papers
Resource: https://rummagene.com/

Genes (54):
- NOTCH2 (notch receptor 2)
- PLK2 (polo like kinase 2)
- FLT3LG (fms related receptor tyrosine kinase 3 ligand)
- SPP1 (secreted phosphoprotein 1)
- GNAI3 (G protein subunit alpha i3)
- GNA11 (G protein subunit alpha 11)
- TJP1 (tight junction protein 1)
- CD47 (CD47 molecule)
- LUM (lumican)
- PIK3CA (phosphatidylinositol-4,5-bisphosphate 3-kinase catalytic subunit alpha)
- IL20RB (interleukin 20 receptor subunit beta)
- CACNA2D1 (calcium voltage-gated channel auxiliary subunit alpha2delta 1)
- ZNF76 (zinc finger protein 76)
- PFKM (phosphofructokinase, muscle)
- RACK1 (receptor for activated C kinase 1)
- FGF3 (fibroblast growth factor 3)
- IRF1 (interferon regulatory factor 1)
- PRKAR1A (protein kinase cAMP-dependent type I regulatory subunit alpha)
- DDX10 (DEAD-box helicase 10)
- PAK4 (p21 (RAC1) activated kinase 4)
- ITGA1 (integrin subunit alpha 1)
- TAF1C (TATA-box binding protein associated factor, RNA polymerase I subunit C)
- YBX2 (Y-box binding protein 2)
- RHOB (ras homolog family member B)
- ALCAM (activated leukocyte cell adhesion molecule)
- CAV2 (caveolin 2)
- DDIT3 (DNA damage inducible transcript 3)
- SPON1 (spondin 1)
- INHBA (inhibin subunit beta A)
- FADS1 (fatty acid desaturase 1)
- SH2D2A (SH2 domain containing 2A)
- GMPR (guanosine monophosphate reductase)
- IL18 (interleukin 18)
- GSTZ1 (glutathione S-transferase zeta 1)
- FGF14 (fibroblast growth factor 14)
- CENPE (centromere protein E)
- RNF123 (ring finger protein 123)
- HLA-DRB5 (major histocompatibility complex, class II, DR beta 5)
- MPDZ (multiple PDZ domain crumbs cell polarity complex component)
- SLC2A3 (solute carrier family 2 member 3)
- NOS1 (nitric oxide synthase 1)
- NDUFA8 (NADH:ubiquinone oxidoreductase subunit A8)
- CNN2 (calponin 2)
- MTHFD1 (methylenetetrahydrofolate dehydrogenase, cyclohydrolase and formyltetrahydrofolate synthetase 1)
- EGFR (epidermal growth factor receptor)
- GSPT1 (G1 to S phase transition 1)
- HLA-DRB3 (major histocompatibility complex, class II, DR beta 3)
- IMMT (inner membrane mitochondrial protein)
- HLA-DRB4 (major histocompatibility complex, class II, DR beta 4)
- SLC2A14 (solute carrier family 2 member 14)
- MAPK1 (mitogen-activated protein kinase 1)
- RPA1 (replication protein A1)
- HLA-DRB1 (major histocompatibility complex, class II, DR beta 1)
- PRSS36 (serine protease 36)

Study: PMC6021240
